# Ehlers-Danlos syndrome, classic-like, 2

Organism: Homo sapiens
Source: GenCC gene-disease validity submissions

Genes (1):
- AEBP1 (AE binding protein 1): moderate (autosomal recessive, Ambry Genetics); strong (autosomal recessive, Genomics England PanelApp); strong (autosomal recessive, Labcorp Genetics (formerly Invitae)) PMID:27023906 PMID:29606302; supportive (autosomal recessive, Orphanet) PMID:30759870; 2 more

Identifier: MONDO:0054813
